Transcription factor: Lhx1 (LIM homeobox protein 1)
Species: Mus musculus
Database: DoRothEA, low-confidence levels D and E
Confidence scale: A (highest, curated) to E (lowest, predicted from motifs or co-expression)

Confidence E, positive mode of regulation (152):
Defa32, Defa31, Tex55, Krtap8-1, Defa3, Pth, Dgkk, Barhl2, Spaca1, Defa24, Sppl2c, Znrf4, Dmrt1, Xkr7, Cdk5r2, 4933402J07Rik, Tmem229a, Defa23, Slc2a2, Dnajb8, Defa22, Lrrc10, Krtap5-2, Defa40, Htr5a,
Defb36, Kash5, Lcn8, Defa35, Umod, Neurod2, Fscb, Otx2, Awat2, Fshb, Tmco5a, Cimip1, Defa42, Rit2, Fezf2, Defa21, Pou3f4, Neurod6, Amer2, Neurod1, Krtap4-7, Prodh2, Gabra1, Cnpy1, Nkx2-2,
Amer3, Gabbr2, Elavl3, Gpr6, Gad2, Pmch, Olfm3, Spaca7, Ppp1r17, Zbbx, AY761185, Htr2c, Spaca3, Defa39, Zic4, Nr2e1, Gng13, Defa25, Defa36, Glra2, Defa17, Gabra6, Zpbp, Vstm2b, Defa20,
Adad1, Ca10, Defa30, Slc17a6, Krtap1-5, Bpifa3, Pdyn, Dmrtb1, Defa28, Adgrg7, Spmip9, Slc32a1, Rgs8, Ralyl, Bpifa5, Mmd2, Pax2, Cst9, Barhl1, Kcnj4, Pdcl2, Tbc1d21, Hcrt, Defa5, Ankrd34b,
Gk2, Prr35, Defa37, Zic3, Cby2, Banf2, Defa2, Slc22a6, Tmem151b, Kif2b, Zic2, Spata16, Egr4, Garin5b, Defa26, Defa43, Cylc2, Zic5, Cacna1b, Cstdc2, Grm4, Hao1, Defa33, Dao, Defa34,
Defa41, Defa38, Csn3, Plppr5, Cacng3, Kcnq2, Defa29, Sprr4, Lrrc14b, Synpr, Shisa8, Mt4, Lrtm2, Mbl2, Sall3, Defa27, Bpifa1, Pgk2, Slc10a2, Cabs1, Adam2, Gtsf1l, Zdhhc22, Actl6b, Uncx,
Trpd52l3, Cylc1
